microRNA set: proteinase activated receptor binding (GO:0031871)
Species: Homo sapiens
Database: miEAA, GO Annotations indirect mature

microRNAs (12):
hsa-miR-15a-5p hsa-miR-16-5p hsa-miR-186-5p hsa-miR-192-5p hsa-miR-23a-3p hsa-miR-23b-3p hsa-miR-26a-5p hsa-miR-27a-3p hsa-miR-27b-3p hsa-miR-484 hsa-miR-760 hsa-miR-92a-3p
